GO term: response to light stimulus
Species: Bos taurus
Database: Gene Ontology annotations
Description: Any process that results in a change in state or activity of a cell or an organism (in terms of movement, secretion, enzyme production, gene expression, etc.) as a result of a light stimulus, electromagnetic radiation of wavelengths classified as infrared, visible or ultraviolet light.
Identifier: GO:0009416
Parent terms: is a response to radiation
Child terms with annotated genes: visual behavior (11); response to UV (82); detection of light stimulus (28); response to blue light (3); response to light intensity (3); photoperiodism (21); photoresponse recovery (1); cellular response to light stimulus (61)
Aspect: biological process
Evidence codes: IDA direct assay; IEA electronic annotation

Genes annotated directly (6):
- RP1 (RP1 axonemal microtubule associated): involved in, IEA
- SAG (S-antigen visual arrestin): involved in, IDA PMID:7515057
- GNAT1 (G protein subunit alpha transducin 1): involved in, IDA PMID:17507570
- CRY1 (cryptochrome circadian regulator 1): involved in, IEA
- CRY2 (cryptochrome circadian regulator 2): involved in, IEA
- RHO (rhodopsin): involved in, IDA PMID:11566136

Further genes annotated to more specific terms (142):
- MMP3 (matrix metallopeptidase 3)
- MAPK11 (mitogen-activated protein kinase 11)
- UBE2A (ubiquitin conjugating enzyme E2 A)
- MAP4K3 (mitogen-activated protein kinase kinase kinase kinase 3)
- GUCA1B (guanylate cyclase activator 1B)
- ALDH3A1 (aldehyde dehydrogenase 3 family member A1)
- RGR (retinal G protein coupled receptor)
- CASP9 (caspase 9)
- ID2 (inhibitor of DNA binding 2)
- NEDD4 (NEDD4 E3 ubiquitin protein ligase)
- EIF2S1 (eukaryotic translation initiation factor 2 subunit alpha)
- RBX1 (ring-box 1)
- RGS9BP (regulator of G protein signaling 9 binding protein)
- AQP1 (aquaporin 1)
- GNA11 (G protein subunit alpha 11)
- XPA (XPA, DNA damage recognition and repair factor)
- AURKB (aurora kinase B)
- CNGB1 (cyclic nucleotide gated channel subunit beta 1)
- HYAL1 (hyaluronidase 1)
- CABP4 (calcium binding protein 4)
- STK11 (serine/threonine kinase 11)
- RBM4 (RNA binding motif protein 4)
- SYNPO (synaptopodin)
- XPC (XPC complex subunit, DNA damage recognition and repair factor)
- FBXL3 (F-box and leucine rich repeat protein 3)
- ERCC4 (ERCC excision repair 4, endonuclease catalytic subunit)
- TP53I13 (tumor protein p53 inducible protein 13)
- GUCA1A (guanylate cyclase activator 1A)
- NETO1 (neuropilin and tolloid like 1)
- REEP6 (receptor accessory protein 6)
- BCL3 (BCL3 transcription coactivator)
- HYAL3 (hyaluronidase 3)
- CHRM1 (cholinergic receptor muscarinic 1)
- TP53 (tumor protein p53)
- DEAF1 (DEAF1 transcription factor)
- EGFR (epidermal growth factor receptor)
- PPP1CC (protein phosphatase 1 catalytic subunit gamma)
- HYAL2 (hyaluronidase 2)
- GPX1 (glutathione peroxidase 1)
- MME (membrane metalloendopeptidase)
- PRKCD (protein kinase C delta)
- SDE2 (SDE2 telomere maintenance homolog)
- PRCD (photoreceptor disc component)
- GRM6 (glutamate metabotropic receptor 6)
- PLN (phospholamban)
- SIRT6 (sirtuin 6)
- PDE6B (phosphodiesterase 6B)
- CDKN1A (cyclin dependent kinase inhibitor 1A)
- CHRD (chordin)
- UVSSA (UV stimulated scaffold protein A)
- DHX36 (DEAH-box helicase 36)
- YY1 (YY1 transcription factor)
- PCLAF (PCNA clamp associated factor)
- PER2 (period circadian regulator 2)
- DSG1 (desmoglein 1)
- GPR88 (G protein-coupled receptor 88)
- DCUN1D3 (defective in cullin neddylation 1 domain containing 3)
- PPP1CB (protein phosphatase 1 catalytic subunit beta)
- GNAT2 (G protein subunit alpha transducin 2)
- PRIMPOL (primase and DNA directed polymerase)
- BAK1 (BCL2 antagonist/killer 1)
- PRL (prolactin)
- METTL21E (RIKEN cDNA 4832428D23-like)
- ATOH7 (atonal bHLH transcription factor 7)
- NLRP1 (NLR family pyrin domain containing 1)
- TRIM32 (tripartite motif containing 32)
- OPN1SW (opsin 1, short wave sensitive)
- PPP1CA (protein phosphatase 1 catalytic subunit alpha)
- MMP2 (matrix metallopeptidase 2)
- RRH (retinal pigment epithelium-derived rhodopsin homolog)
- CRIP1 (cysteine rich protein 1)
- TRPM1 (transient receptor potential cation channel subfamily M member 1)
- TUBA1A (tubulin, alpha 1a)
- CUL4B (cullin 4B)
- DCT (dopachrome tautomerase)
- TYR (tyrosinase)
- USP1 (ubiquitin specific peptidase 1)
- HOXA1 (homeobox A1)
- SCN11A (sodium voltage-gated channel alpha subunit 11)
- MAPK13 (mitogen-activated protein kinase 13)
- MMP9 (matrix metallopeptidase 9)
- MAP3K20 (mitogen-activated protein kinase kinase kinase 20)
- GUCY2F (guanylate cyclase 2F, retinal)
- CABP1 (calcium binding protein 1)
- TMEM161A (transmembrane protein 161A)
- FOXB1 (forkhead box B1)
- IL12B (interleukin 12B)
- PDE6C (phosphodiesterase 6C)
- ACTR5 (actin related protein 5)
- TIMP1 (TIMP metallopeptidase inhibitor 1)
- DTL (denticleless E3 ubiquitin protein ligase homolog)
- CACNA1F (calcium voltage-gated channel subunit alpha1 F)
- RUVBL2 (RuvB like AAA ATPase 2)
- ERCC3 (ERCC excision repair 3, TFIIH core complex helicase subunit)
- A0AAF6YHR7
- RPE65 (retinoid isomerohydrolase RPE65)
- N4BP1 (NEDD4 binding protein 1)
- USP2 (ubiquitin specific peptidase 2)
- WRN (WRN RecQ like helicase)
- ZRANB3 (zinc finger RANBP2-type containing 3)
- OPN1LW (opsin 1, long wave sensitive)
- NDRG4 (NDRG family member 4)
- MAP3K4 (mitogen-activated protein kinase kinase kinase 4)
- CPT1B (carnitine palmitoyltransferase 1B)
- RELA (RELA proto-oncogene, NF-kB subunit)
- PPID (peptidylprolyl isomerase D)
- AKT1 (AKT serine/threonine kinase 1)
- ERCC8 (ERCC excision repair 8, CSA ubiquitin ligase complex subunit)
- SPRTN (SprT-like N-terminal domain)
- MYC (MYC proto-oncogene, bHLH transcription factor)
- CABP5 (calcium binding protein 5)
- ELANE (elastase, neutrophil expressed)
- SLC24A4 (solute carrier family 24 member 4)
- ERCC1 (ERCC excision repair 1, endonuclease non-catalytic subunit)
- CABP2 (calcium binding protein 2)
- AANAT (aralkylamine N-acetyltransferase)
- PER1 (period circadian regulator 1)
- ATR (ATR serine/threonine kinase)
- PML (PML nuclear body scaffold)
- TULP1 (TUB like protein 1)
- MC1R (melanocortin 1 receptor)
- CHRNB2 (cholinergic receptor nicotinic beta 2 subunit)
- DDB2 (damage specific DNA binding protein 2)
- NOG (noggin)
- GNAT3 (G protein subunit alpha transducin 3)
- SIRT1 (sirtuin 1)
- POLD3 (DNA polymerase delta 3, accessory subunit)
- ZBTB1 (zinc finger and BTB domain containing 1)
- CEP250 (centrosomal protein 250)
- MMP1 (matrix metallopeptidase 1)
- COPS9 (COP9 signalosome subunit 9)
- SIK1 (salt inducible kinase 1)
- METTL3 (methyltransferase 3, N6-adenosine-methyltransferase complex catalytic subunit)
- USF1 (upstream transcription factor 1)
- CCND1 (cyclin D1)
- NOC2L (NOC2 like nucleolar associated transcriptional repressor)
- SMPD1 (sphingomyelin phosphodiesterase 1)
- POLH (DNA polymerase eta)
- OPN5 (opsin 5)
- CDKN2D (cyclin dependent kinase inhibitor 2D)
- FBXL21 (F-box and leucine rich repeat protein 21)
- BHLHE40 (basic helix-loop-helix family member e40)
